GO term: prostanoid biosynthetic process
Species: Bos taurus
Database: Gene Ontology annotations
Description: The chemical reactions and pathways resulting in the formation of prostanoids, any compound based on or derived from the prostanoate structure.
Identifier: GO:0046457
Synonyms: prostanoid anabolism; prostanoid biosynthesis; prostanoid formation; prostanoid synthesis
Parent terms: is a unsaturated fatty acid biosynthetic process; is a prostanoid metabolic process; is a icosanoid biosynthetic process
Child terms with annotated genes: prostaglandin biosynthetic process (12)
Aspect: biological process
Evidence codes: IEA electronic annotation

Genes annotated directly (3):
- PTGES2 (prostaglandin E synthase 2): involved in, IEA
- PTGS2 (prostaglandin-endoperoxide synthase 2): involved in, IEA
- TBXAS1 (thromboxane A synthase 1): involved in, IEA

Further genes annotated to more specific terms (9):
PTGES3, CD74, PTGIS, PLA2G4A, PTGS1, DAGLB, PTGES, PRXL2B, PTGDS
